IL1RL2
Homo sapiens, Harmonizome dataset Pathway Commons Protein-Protein Interactions

interleukin 1 receptor-like 2. The protein encoded by this gene is a member of the interleukin 1 receptor family. An experiment with transient gene expression demonstrated that this receptor was incapable of binding to interleukin 1 alpha and interleukin 1 beta with high affinity. This gene and four other interleukin 1 receptor family genes, including interleukin 1 receptor, type I (IL1R1), interleukin 1 receptor, type II (IL1R2), interleukin 1 receptor-like 1 (IL1RL1), and interleukin 18 receptor 1 (IL18R1), form a cytokine receptor gene cluster in a region mapped to chromosome 2q12. [provided by RefSeq, Jul 2008] (NCBI Entrez Gene Database, 8808)

Link: http://www.ncbi.nlm.nih.gov/gene/8808
Set type: interacting protein
Association: protein-protein associations from low-throughput or high-throughput protein-protein interaction data
Measurement: association by data aggregation

Genes (1):
IL18
